Organism: Mus musculus
Source: miEAA, miRWalk GO mature

microRNAs (7):
mmu-miR-124-3p mmu-miR-17-5p mmu-miR-19b-3p mmu-miR-223-3p mmu-miR-301b-3p mmu-miR-7b-5p mmu-miR-9-5p

microRNA set: GO0009312 oligosaccharide biosynthetic process
